# dCMP deaminase activity

Organism: Drosophila melanogaster
Source: Gene Ontology annotations
Aspect: molecular function
Evidence codes: IBA biological aspect of ancestor; IEA electronic annotation; ISS sequence or structural similarity

Catalysis of the reaction: dCMP + H2O = dUMP + NH4+.

Genes annotated directly (1):
- CG6951 (uncharacterized protein): enables, IEA; ISS; IBA

Identifier: GO:0004132
Parent terms: is a hydrolase activity, acting on carbon-nitrogen (but not peptide) bonds, in cyclic amidines; is a deaminase activity
